PD137136
Homo sapiens, Probes & Drugs

Targets (4):
- ERBB2 (erb-b2 receptor tyrosine kinase 2): covalent; biochemical pActivity 6.99; cellular pActivity 6.99
- EGFR (epidermal growth factor receptor): covalent; biochemical pActivity 6.74; cellular pActivity 7.42
- ERBB4 (erb-b2 receptor tyrosine kinase 4): covalent; biochemical pActivity 8.7; cellular pActivity 8.7
- JAK3 (Janus kinase 3): cellular pActivity 5.22
